Curated Gene Ontology annotations of one organism
Evidence codes: ISS sequence or structural similarity

mitochondrial inner membrane (cellular component, GO:0005743)
- MT-CYB (Cytochrome b): located in, ISS

Organism: Ochotona thibetana
